Phenotype: abnormal anus morphology
Species: Mus musculus
Database: Mouse Genome Informatics, Mammalian Phenotype annotations of single-gene genotypes
Description: any structural anomaly of the lower opening of the digestive tract
Identifier: MP:0005034
Synonyms: abnormal anal opening morphology; abnormal anal orifice morphology; abnormal opening of terminal part of digestive tract morphology
Parent terms: is a abnormal anal canal morphology
Child terms with annotated genes: perianal ulcer (1); absent anus (6)

Genes whose perturbation gives this phenotype (8):
- Gdf11 (growth differentiation factor 11): Gdf11<tm1Sjl>/Gdf11<tm1Sjl> PMID:18519639
- Hk (hook): Hk/Hk<+>; Hk/Hk
- Hoxd13 (homeobox D13): Hoxd13<tm1Ddu>/Hoxd13<tm1Ddu> PMID:8787740
- Rad23b (RAD23 homolog B, nucleotide excision repair protein): Rad23b<tm1Gvh>/Rad23b<tm1Gvh> PMID:11809813
- Sall4 (spalt like transcription factor 4): Sall4<tm1Ryn>/Sall4<+> PMID:16790473; Sall4<tm2Ryn>/Sall4<+> PMID:16790473
- Tmem132a (transmembrane protein 132A): Tmem132a<tm1a(KOMP)Wtsi>/Tmem132a<tm1a(KOMP)Wtsi> PMID:39385148
- Trp63 (transformation related protein 63): Trp63<tm2Brd>/Trp63<tm2Brd> PMID:17079275
- Wnt5a (WNT family member 5A): Wnt5a<tm1Amc>/Wnt5a<tm1Amc> PMID:19577771

Further genes annotated to more specific terms (6):
T, Plg, Pcsk5, Dh, Sestd1, Dact1
